22RV1
Homo sapiens, Enrichr library ARCHS4 Cell-lines

Set type: genes most highly and specifically expressed in a cell line or tissue across uniformly processed public RNA-seq samples
Resource: http://amp.pharm.mssm.edu/archs4

Genes (2394):
A1CF, A4GNT, AACSP1, AARS1, ABCA2, ABCA5, ABCB1, ABCB4, ABCB6, ABCC11, ABCC12, ABCC8, ABHD10, ABHD17AP3, ABHD17AP4, ABHD17AP5, ABI2, ACADL, ACADVL, ACBD5, ACE, ACHE, ACKR5, ACOT4, ACRBP,
ACSL6, ACTG1P11, ACTG1P2, ACTL6B, ACVR1B, ACVR1C, ADAM22, ADAM33, ADAMTS20, ADAP2, ADCY10P1, ADCY6, ADCY8, ADCYAP1, ADGRB1, ADGRB2, ADGRB3, ADGRF5, ADGRL1, ADGRL3, ADM2, ADRA2A, ADRA2B, ADSS1, AFF3,
AGAP12P, AGAP2, AGGF1P10, AGGF1P3, AGO4, AGR2, AGR3, AHCYL2, AIFM3, AK4, AK7, AKAIN1, AKAP12, AKAP6, AKR7A3, ALB, ALDH1A1, ALDH1L2, ALDH3A2, ALDH6A1, ALDOA, ALDOC, ALG10B, ALG1L15P, ALG1L1P,
ALOX12B, ALOXE3, ALPK1, ALPL, AMER3, AMOT, ANAPC16, ANG, ANGPTL4, ANK2, ANKDD1A, ANKRD13B, ANKRD20A11P, ANKRD20A17P, ANKRD20A19P, ANKRD20A2P, ANKRD20A3P, ANKRD20A4P, ANKRD20A7P, ANKRD20A8P, ANKRD24, ANKRD26P1, ANKRD26P3, ANKRD30A, ANKRD30BP3,
ANKRD33, ANKRD36BP2, ANKRD37, ANKRD6, ANKRD62, ANKRD62P1, ANKRD9, ANKZF1, ANO8, ANO9, AP1AR, AP1B1P1, AP1M2, AP3B2, APBA2, APBB3, APLN, APLP1, APOA1, APOA5, APOD, AQP4, AQP7P3, AQP7P4, ARFGEF3,
ARHGAP19-SLIT1, ARHGAP20, ARHGAP23P1, ARHGAP39, ARHGAP6, ARHGDIG, ARHGEF16, ARHGEF2, ARHGEF34P, ARHGEF35, ARHGEF37, ARHGEF5, ARID1A, ARID4B, ARIH1, ARL11, ARL2-SNX15, ARMC12, ARMCX4, ARNT, ARPIN, ARPP21, ARVCF, ARX, ASB9,
ASCL5, ASIC2, ASNS, ASPHD1, ASTL, ASTN1, ASXL3, ATCAY, ATE1OSP, ATF3, ATF7, ATG9B, ATL1, ATOH1, ATOH8, ATP13A4, ATP1A3, ATP1B1P1, ATP2B3, ATP6V1F, ATP8A1, ATP8B2, ATXN7L3B, AVL9, AVPR1A,
AVPR1B, B3GALNT1, BAGE2, BAIAP2L2, BAIAP3, BARHL1, BAZ2A, BBC3, BBS1, BCAS2P1, BCHE, BCKDHA, BCL11A, BCL7A, BCO1, BECN2, BEND4, BEX1, BEX2, BEX4, BEX5, BHLHE41, BICDL1, BICDL2, BMF,
BMP2, BMPR1B, BMS1P10, BMS1P16, BMS1P21, BMS1P7, BMS1P8, BNIP3, BNIP3L, BNIP3P1, BNIP3P30, BOLL, BORCS6, BPIFA4P, BRD4, BRD9P2, BRINP1, BRSK2, BSN, BSNDP2, BSPRY, BTBD8, BTC, BTG1, BTNL9,
BUB1B-PAK6, C1GALT1P1, C1orf116, C1QL2, C1QL4, C1QTNF7, C1QTNF8, C2CD4C, C2CD4D, C2CD5, C8G, C9orf72, CA10, CA11, CABP4, CABP7, CACNA1B, CACNA1D, CACNA1G, CACNA1H, CACNA2D1, CACNA2D2, CACNB3, CADM2, CALCA,
CALCB, CALCOCO1, CALCR, CALHM2, CALM3, CALN1, CALY, CAMK2B, CAMK2D, CAMK2N2, CAMKV, CAMSAP3, CAND2, CAPN5, CARMIL2, CARNS1, CARS1, CARTPT, CASKIN1, CASR, CASZ1, CATSPERT, CBLC, CBLN2, CBX4,
CBX6, CBX7, CCDC126, CCDC144CP, CCDC144NL, CCDC150P1, CCDC160, CCDC178, CCDC184, CCDC187, CCDC188, CCDC191, CCDC74B, CCDC85A, CCDC89, CCDC92B, CCKAR, CCN4, CCND1, CCNI, CCNP, CCNY, CCSER1, CCT8L1P, CD164L2,
CD27, CDC42BPG, CDC73, CDH12, CDH17, CDH22, CDH23, CDH24, CDH3, CDH7, CDHR5, CDIPTOSP, CDK14, CDK18, CDK19, CDK20, CDK2AP2P2, CDK5R2, CDKN1A, CDKN1B, CDKN2D, CDRT15L2, CDS1, CDYL2, CEBPG,
CECR2, CELF3, CELF4, CELF6, CELSR3, CES3, CES5AP1, CFAP36, CFAP43, CFAP44, CFAP47, CFAP65, CFAP70, CFAP91, CFC1, CFHR3, CFHR4, CFHR5, CFL1P5, CGB1, CGB2, CGB3, CGN, CGREF1, CHAT,
CHD5, CHEK2P2, CHGB, CHKB-CPT1B, CHMP2A, CHMP4C, CHMP5, CHODL, CHRM2, CHRM3, CHRM4, CHRNA2, CHRNA3, CHRNA4, CHRNB2, CHRNE, CHST9, CHSY3, CIART, CICP14, CICP4, CILP2, CIRBP, CITED2, CKB,
CKMT1A, CKMT1B, CKS1BP3, CLDN12, CLDN16, CLDN3, CLDN7, CLGN, CLIP1, CLIP2, CLK1, CLK2, CLK3, CLMN, CLN8, CLPS, CLPSL1, CLU, CLUHP10, CLUHP4, CLUHP5, CLVS2, CLXN, CMTM2, CNKSR1,
CNKSR2, CNN2P3, CNNM1, CNTFR, CNTN3, CNTN4, CNTN5, CNTN6, CNTNAP3B, CNTNAP3P2, CNTNAP5, COL14A1, COL20A1, COL21A1, COL4A3, COL9A1, COL9A3, COLEC12, COMMD1, COQ5, COX20P1, COXFA4L2, CPE, CPEB3, CPHL1P,
CPLX1, CPLX2, CPLX3, CPNE4, CPNE6, CPNE8, CPNE9, CPSF1P1, CPSF4, CPT1A, CRABP2, CRACD, CRB3, CREBL2, CRELD2, CRHR1, CRISPLD1, CROCC2, CROCCP1, CROCCP2, CROCCP4, CROT, CRY2, CRYBA2, CRYL1,
CSAD, CSAG1, CSAG2, CSAG3, CSMD1, CSMD3, CSPG5, CSRNP1, CSRNP2, CSRNP3, CT45A1, CT45A3, CT45A7, CTAG1A, CTAG1B, CTAG2, CTAGE12P, CTAGE15, CTAGE4, CTAGE6, CTAGE8, CTNNA3, CTNND2, CTSLP8, CTXN1,
CTXN2, CUX1, CX3CL1, CXCL16, CXXC4, CYB5D1, CYCSP41, CYP1A1, CYP2C8, CYP2D6, CYP39A1, CYP4F22, CYP4F25P, CYP4F27P, CYP4F29P, CYP4F32P, CYP4F35P, CYP4F62P, CYTH2, CYTH3, DACH2, DALRD3, DAP3P1, DAPK2, DAZAP2,
DBX2, DCAF12L2, DCP1A, DCT, DCTN3, DCTN6, DDC, DDHD2, DDIT3, DDIT4, DDIT4L, DDN, DDX43P3, DDX53, DDX59, DENND1C, DENND6A, DEPDC4, DEPTOR, DGKQ, DHH, DHRS13, DHRS2, DHRS7, DIP2C-AS1,
DIPK2A, DIRAS1, DIRAS2, DISP2, DISP3, DKK2, DLG2, DLGAP1, DLGAP3, DMGDH, DMP1, DMTF1, DNAAF11, DNAH11, DNAH2, DNAH6, DNAH7, DNAI1, DNAI7, DNAJB2, DNAJB5, DNAJC22, DNAL4, DNALI1, DND1P1,
DNMT3A, DOCK3, DOK4, DOK6, DOT1L, DPCD, DPEP3, DPP4, DPPA5, DPY19L2P2, DPY19L2P5, DPYSL3, DPYSL4, DPYSL5, DRC10, DRC7, DRD5, DRD5P1, DRD5P2, DRICH1, DSEL, DTNA, DUSP2, DUSP26, DUSP5P1,
DUSP8, DUSP8P1, DUSP8P2, DUX4L16, DUX4L17, DUX4L18, DUX4L19, DUX4L26, DUX4L34, DUX4L35, DUX4L37, DUX4L46, DUX4L9, DYNC2H1, DYNC2I1, DYNLRB2, ECEL1, ECEL1P1, ECEL1P3, ECH1, ECHDC2, ECHS1, EDA, EDIL3, EDN1,
EDN2, EEF1A2, EEF1DP3, EEF1E1-BLOC1S5, EFNA2, EFNA3, EFNB3, EGF, EGLN1, EGR4, EIF3LP2, EIF3LP3, EIF4B, EIF4BP2, EIF4E1B, ELANE, ELAPOR1, ELAPOR2, ELAVL2, ELF3, ELFN1, ELK2BP, ELMO3, ELOA3BP, ELOVL2,
ELOVL4, EMX1, ENDOG, ENHO, ENKD1, ENO2, ENOX1, ENPEP, ENPP4, ENPP5, ENTPD2, ENTPD4, ENTREP2, EOMES, EPB41L4B, EPDR1, EPHA10, EPHA3, EPHA5, EPHA6, EPHA7, EPHA8, EPHX2, EPS8L1, EPYC,
EQTN, ERBB4, ERICH3, ERN1, ERRFI1, ESPNP, ESRP1, ESRRA, ESYT1, ESYT3, ETV1, ETV3, EVA1B, EVC, EVX1, EXOC3L1, EXTL3, FAAH2, FAM110B, FAM131A, FAM131C, FAM13A, FAM153CP, FAM162A, FAM171B,
FAM174A, FAM174B, FAM177B, FAM201B, FAM218A, FAM222A, FAM234B, FAM238B, FAM47C, FAM47E-STBD1, FAM50B, FAM81B, FAM90A12, FAM90A13, FAM90A17, FAM90A24, FAM90A27P, FAM90A28P, FANCD2P2, FANCF, FAR2, FAR2P1, FAR2P2, FAR2P3, FBLL1,
FBP2, FBRSL1, FBXL16, FBXL20, FBXO16, FBXO41, FBXO42, FCF1P1, FCN3, FECH, FEM1AP1, FEM1C, FEV, FEZF1, FEZF2, FFAR3, FGF10, FGF11, FGF17, FHDC1, FHIP1A, FIBCD1, FIBIN, FKBP1B, FKBP5,
FLG, FLNB, FLRT3, FLYWCH1P1, FNBP1L, FNDC3CP, FOLH1, FOLH1B, FOXA1, FOXD1, FOXD4, FOXD4L1, FOXD4L3, FOXD4L4, FOXD4L5, FOXK1, FOXO1B, FOXO3, FOXP2, FRAS1, FREM1, FREM3, FRG1DP, FRG1EP, FRG1HP,
FRG1JP, FRG1KP, FRG2B, FRG2C, FRG2EP, FRMPD1, FRMPD2B, FRMPD3, FRY, FSCN2, FSD1L, FXYD4, FZD1, FZD3, GABPB1, GABRA1, GABRA2, GABRB1, GABRB2, GABRB3, GADD45A, GADD45G, GALNT8, GALR2, GAPDH,
GAPDHP21, GAPDHP66, GARIN4, GARIN6, GAS2, GAS2L1P1, GAS2L2, GATA2, GATAD2B, GBE1, GBP7, GC, GCC1, GCG, GCK, GCNT1P1, GCSHP3, GDAP1, GDF1, GDF15, GDI1, GEM, GFI1, GFPT1, GFY,
GGACT, GGT1, GGT2P, GGT3P, GGT4P, GGTA2P, GGTLC2, GGTLC4P, GHR, GHRHR, GIPC3, GJA3, GLIPR1L1, GLRA4, GLS2, GLYATL1, GNAI2, GNAT1, GNAZ, GNG13, GOLGA2P10, GOLGA2P3Y, GOLGA2P4, GOLGA2P5, GOLGA2P8,
GOLGA6L17P, GOLGA6L5P, GOLGA6L9, GOLGA8H, GOLGA8M, GOLGA8N, GOLGA8R, GOLGA8S, GOLT1A, GPAT2, GPC4, GPC6, GPI, GPR143, GPR148, GPR152, GPR153, GPR158, GPR162, GPR26, GPR35, GPR37, GPR6, GPRIN1, GPRIN3,
GPT2, GRB10, GREB1L, GRHL2, GRIA2, GRIA4, GRID2, GRIK2, GRIN2D, GRIN3A, GRIN3B, GRM1, GRM3, GRM5, GRM8, GSTA1, GSTA2, GSTA3, GSTO2, GTF2IP2, GTF2IP3, GTF2IP6, GTF2IP8, GTF3C6, GTPBP2,
GUCY1A2, GUCY1B1, GUCY2D, GUCY2EP, GULOP, GULP1, GUSBP5, GXYLT1P3, GXYLT1P4, GXYLT1P6, GYS1, GYS2, GZMM, H1-0, H3-3B, HACE1, HAGHL, HAO1, HAPLN2, HBA1, HBA2, HBM, HBP1, HCFC2, HCN1,
HCN3, HDAC1, HDAC5, HDX, HECA, HELZ2, HENMT1, HERC2P4, HERC2P5, HERC3, HES7, HGD, HGF, HHLA2, HID1, HILPDA, HINT3, HIP1, HK2, HLA-DRB8, HLTF, HMBOX1, HMGB1P41, HMGCS2, HMGN5,
HNF1A, HNF4G, HNRNPA1P16, HNRNPA1P9, HNRNPCP7, HOMER2, HOMER2P1, HOOK1, HOXA6, HOXB13, HOXC10, HOXC12, HPCA, HPGD, HPN, HPS3, HPSE, HRH3, HRK, HRNR, HS3ST4, HSD11B2, HSD17B3, HSD17B4, HSPA2,
HSPB6, HTR3A, HTR4, HTR5A, HYCC2, ICA1, ICAM5, ID3, ID4, IFNLR1, IFRD1, IGFBP3, IGHV1-46, IGHV3-47, IGHV3-66, IGHV3-74, IGLV3-1, IGLV4-60, IGLV6-57, IKZF2, IL13RA2, IL17REL, IL34, IL4, IL6R,
IL9RP4, ILDR1, IMPA1, IMPG1, IMPG2, INAVA, INMT-MINDY4, INPP5J, INSM2, INSR, INTS4P2, IP6K3, IQCE, IQCN, IQSEC2, IQSEC3, IQUB, IRF2BP2, IRF2BPL, IRF5, IRF6, IRS2, IRX3, ISCU, ISG20,
JADE1, JAKMIP2, JMY, JPH3, JUN, JUND, KANK3, KANSL1L, KBTBD11, KCMF1, KCNC1, KCNC2, KCND2, KCNG2, KCNH2, KCNH3, KCNH4, KCNH6, KCNH8, KCNJ12, KCNK12, KCNK4, KCNK9, KCNN1, KCNN2,
KCNQ2, KCNQ4, KCNS2, KCNT1, KCP, KCTD13, KCTD16, KCTD8, KCTD9, KCTD9P1, KCTD9P4, KDF1, KDM2A, KDM3A, KDM4B, KDM6B, KDM7A, KERA, KHDRBS2, KIAA0408, KIAA1671, KIAA1958, KIF12, KIF13B, KIF1A,
KIF21A, KIF22, KIF3A, KIF5A, KIFAP3, KIFC2, KISS1R, KLC3, KLF2P1, KLF2P2, KLF2P4, KLHDC4, KLHDC8A, KLHDC9, KLHL24, KLHL28, KLHL30, KLK1, KLK11, KLK15, KLK2, KLK3, KLK4, KLKP1, KLRC2,
KLRC3, KLRC4, KLRC4-KLRK1, KLRF1, KMT2C, KMT2E, KMT5AP1, KMT5B, KRABD2, KRAS, KREMEN2, KRR1P1, KRT18P27, KRT18P6, KRT8P30, KRT8P41, KRT8P46, KRTAP5-1, KRTAP5-2, KRTCAP3, LAD1, LAMP3, LARGE2, LARP6, LAT2,
LCN10, LCOR, LDHA, LEF1, LETMD1, LGI3, LHFPL3, LHFPL7, LHX3, LHX5, LHX8, LHX9, LIMCH1, LIMD1, LIMK2, LIN7A, LIN7B, LINGO1, LINGO2, LINGO3, LINGO4, LLGL2, LMAN1L, LMBR1L, LMLN,
LMNTD2, LONP2, LONRF2, LOXHD1, LPAR3, LPGAT1, LRATD1, LRFN5, LRIT1, LRP2, LRRC10B, LRRC26, LRRC31, LRRC36, LRRC37A15P, LRRC37A4P, LRRC37A7P, LRRC43, LRRC49, LRRC56, LRRC73, LRRC8A, LRRIQ1, LTBP4, LUM,
LUZP2, LYN, LYPLA2P1, LYSMD1, MACROH2A2, MAEL, MAFF, MAFIP, MAFK, MAGEA1, MAGEA12, MAGEA2, MAGEA2B, MAGEA3, MAGEA4, MAGEA6, MAGEB10, MAGEB18, MAGEC1, MAGEC2, MAGEC3, MAGEL2, MAGI3, MAJIN, MAL2,
MANBA, MAP1LC3A, MAP2, MAP3K12, MAP3K9, MAP4, MAP6, MAP7, MAP9, MAPK11, MAPK12, MAPK15, MAPK4, MAPK8IP1, MAPK8IP2, MAPKAPK5, MAPT, MATCAP1, MATCAP2, MBL1P, MCCC1, MCCC2, MDFIC, MDGA2, MDK,
MDM4, MED13L, MEGF6, MEST, MGAM, MGAT3, MGAT4D, MICU3, MID2, MIDEAS, MIEF2, MINDY2, MKLN1, MKNK2, MKRN1, MKRN3, MLEC, MLLT10P1, MLPH, MMAA, MMD2, MMP10, MMP15, MMP16, MMP24,
MNMIP1, MOAP1, MOB3B, MOGAT1, MOV10L1, MOXD1, MPZL3, MRGPRE, MRO, MROH2A, MRPL42, MS4A8, MSH4, MSI1, MSX2P1, MT1G, MT3, MTATP6P27, MTCL3, MTCO1P28, MTCO1P39, MTCO1P48, MTCO2P17, MTCO2P27, MTCO3P42,
MTCO3P45, MTCYBP13, MTERF4, MTMR11, MTMR3, MTND1P14, MTND1P8, MTND2P40, MTND5P18, MTND5P6, MTND6P22, MTND6P4, MTR, MUC13, MUC2, MUC5AC, MXI1, MYBPC1, MYBPC2, MYEF2, MYH14, MYH6, MYH7, MYO18A, MYO1A,
MYO1D, MYO5B, MYO5BP1, MYO5BP3, MYO6, MYOD1, MYORG, MYT1, NAGS, NALF2, NAP1L2, NAP1L3, NAPB, NAT16, NAV1, NBEA, NBEAP1, NBPF1, NBPF11, NBPF14, NBPF15, NBPF17P, NBPF19, NBPF21P, NBPF25P,
NBPF26, NBPF7P, NBPF9, NCAM2, NCAN, NCOR1P1, NCOR2, NDNF, NDRG1, NDRG4, NDST4, NDUFA5, NDUFB4P3, NEBL, NEDD8-MDP1, NEFH, NEK11, NES, NETO1, NEURL1, NEURL3, NEUROD4, NEUROG2, NEUROG3, NEXMIF,
NF1P2, NF1P9, NFASC, NFIX, NFKBIZ, NHERF4, NHLRC1, NIBAN1, NISCH, NKAIN1, NKAIN1P1, NKAIN3, NKX1-2, NKX2-8, NKX3-1, NKX6-1, NLGN1, NLRP13, NLRP5, NLRP6, NMD3P1, NME5, NMNAT2, NOL4, NOP53,
NOS2P2, NOS3, NOVA1, NPAS4, NPBWR2, NPDC1, NPHS1, NPIPB8, NPM2, NPNT, NPPC, NPR1, NPR3, NPTX2, NPTXR, NPY1R, NPY2R, NR1D2, NR2C1, NR3C2, NR5A2, NRCAM, NRG3, NRN1, NRSN1,
NRXN1, NRXN2, NSG1, NTN3, NTNG2, NTRK2, NUDT17, NUMA1, NUPR1, NWD2, NXF2, NXF2B, NXPH1, NXPH3, NXPH4, OGA, OGDHL, OLFM2, OLFM3, ONECUT2, OR11H7, OR12D2, OR1F1, OR1F2P, OR1H1P,
OR1Q1, OR2A13P, OR2A14, OR2A2, OR2A3P, OR2A7, OR2B3, OR2B4P, OR2H1, OR2J2, OR2P1P, OR2U1P, OR2U2P, OR56B4, OR5BK1P, OR7E47P, OR7H1P, OR8A1, OR8A2P, OR8B10P, OR8B12, OR8B2, OR8B3, OR8B6P, OR8B8,
OR8C1P, OR8D1, OR8D2, OR8G1, OR8Q1P, OTOG, OTOP3, OTP, OTUD7B, OVOL2, OXCT2P1, P2RX6, P2RX7, P4HA1, P4HTM, PABPC1L, PABPC5, PACSIN1, PACSIN2, PAG1, PAICSP5, PAIP2, PAIP2B, PAK2, PAK6,
PAN2, PANX2, PANX3, PAPPA2, PARD6A, PARM1, PATE1, PATE2, PATE3, PAX2, PAX5, PAXBP1, PBLD, PCDH11X, PCDH20, PCDH7, PCDH8P1, PCDHA1, PCDHA10, PCDHA11, PCDHA12, PCDHA13, PCDHA14, PCDHA2, PCDHA3,
PCDHA5, PCDHA6, PCDHA7, PCDHA8, PCDHA9, PCDHAC1, PCDHAC2, PCDHB10, PCDHB11, PCDHB12, PCDHB13, PCDHB15, PCDHB17P, PCDHB18P, PCDHB19P, PCDHB2, PCDHB3, PCDHB4, PCDHB5, PCDHB6, PCDHB7, PCDHB8, PCDHGA10, PCDHGA11, PCDHGA2,
PCDHGA3, PCDHGA4, PCDHGA5, PCDHGA6, PCDHGA7, PCDHGA9, PCDHGB1, PCDHGB2, PCDHGB3, PCDHGB4, PCDHGB7, PCDHGC4, PCLO, PCP4L1, PCSK1N, PDCD4, PDE3A, PDE6B, PDE9A, PDIA2, PDK4, PDYN, PDZD4, PEG10, PER1,
PER2, PEX5L, PFKFB3, PFKFB4, PFKM, PFN1P4, PFN1P6, PFN1P8, PGAM2, PGBD5, PGGT1B, PGGT1BP1, PHC1, PHC1P1, PHF21A, PHF21B, PHF2P2, PHGR1, PHKA1P1, PHKG1P1, PHYHIPL, PIEZO1P2, PIK3IP1, PIM3, PIRT,
PITPNM3, PITX2, PITX3, PKD1, PKP4P1, PLA2G1B, PLA2G3, PLA2G4F, PLA2G6, PLA2G7, PLCH1, PLEK2, PLEKHA5, PLEKHA6, PLEKHG3, PLEKHG5, PLEKHH1, PLEKHH3, PLOD2, PLP1, PLPPR1, PLPPR4, PLSCR2, PLXDC2, PLXNB3,
PM20D1, PMPCB, PMS2CL, PNCK, PNMA2, PNMA8A, PNPLA6, POFUT4, POGZ, POLI, POLR2F, POM121L2, POM121L9P, PON1, POPDC1, POTEB, POTEF, POTEG, POTEI, POTEJ, POU2AF3, POU3F2, POU4F2, POU5F1P3, POU6F1,
POU6F2, PPFIA2, PPFIA4, PPIP5K1, PPM1E, PPM1L, PPP1R13B, PPP1R13L, PPP1R16A, PPP1R1A, PPP1R1B, PPP1R3B, PPP1R8P1, PPP1R9A, PPP2CB, PPP2R2B, PPP2R2C, PPP2R5B, PPP3CA, PPP3R2, PPT2-EGFL8, PPY2P, PRAC1, PRAC2, PRAMEF25,
PRB3, PRELID3BP11, PRG4, PRKCG, PRKD1, PRKG1, PRKG2, PRLR, PRPF40B, PRPH, PRPS2, PRR15L, PRR20A, PRR20B, PRR20C, PRR20D, PRR20E, PRR36, PRRT2, PRRT3, PRRT4, PRRX2, PRSS16, PRSS29P, PRSS41,
PRSS50, PRSS53, PRTN3, PSD, PSD3, PSMC1P11, PSORS1C2, PTCD1, PTGDS, PTGER4P2, PTGER4P3, PTGR2, PTH1R, PTH2, PTHLH, PTK2B, PTN, PTP4A1, PTPDC1, PTPN11, PTPN20, PTPN20CP, PTPN6, PTPRB, PTPRD,
PTPRF, PTPRN2, PTPRO, PTPRZ1, PUDPP2, PURB, PVRIG2P, PWWP2AP1, PWWP3B, PYDC1, QSOX1, R3HDM2, R3HDM2P1, RAB11FIP3, RAB11FIP4, RAB13, RAB17, RAB19, RAB21, RAB39A, RAB39B, RAB3A, RAB3C, RAB3IP, RAB4B-EGLN2,
RAB5B, RAB6A, RAB6B, RAB9B, RALGPS2, RALYL, RAMP1, RAP1GAP, RAPGEF5, RARRES2P1, RARRES2P11, RARRES2P2, RASA4, RASA4B, RASA4CP, RASA4DP, RASAL3, RASGEF1A, RASGRP2, RASL10A, RBCK1, RBM11, RBM22P3, RBM33, RBM46,
RBM47, RBMXP2, RBP7, RBPJP6, RCAN2, RCOR2, REG1A, REG3G, RELL2, RELN, REST, RFPL1, RFPL2, RFPL4A, RFPL4AP6, RFX6, RGL3, RGPD1, RGPD2, RGPD4, RGPD5, RGPD8, RGS11, RGS2, RHBDD2,
RHBDL1, RHOT1P1, RHOT1P2, RHOU, RHOXF1P2, RHPN1, RIBC2, RIC3, RIIAD1, RIMBP2, RIMKLA, RIMKLB, RIMS1, RIMS2, RIMS3, RIT1, RNASE10, RNASEH1P2, RNF150, RNF180, RNF186, RNF187, RNF223, RNF225, RNF41,
ROCK1P1, ROGDI, RORB, RORC, RPL12P9, RPL17P50, RPL18AP7, RPL18P11, RPL23AP10, RPL23AP76, RPL29P24, RPL32P33, RPL35P2, RPL36P4, RPL7AP28, RPL7P42, RPRML, RPS20P33, RPS6KA6, RPSAP47, RRAGD, RREB1, RSPO4, RSRC2, RTBDN,
RTEL1P1, RTN4RL2, RUFY3, RUNDC1, RUNDC3A, RUNDC3B, RYR1, SACK1F, SAFB2, SAGE1, SAMD14, SARAF, SARM1, SARS1, SART3, SATB1, SAV1, SBK1, SCAMP5, SCARB2, SCG2, SCG3, SCGB1D2, SCGN, SCIN,
SCN2A, SCN8A, SCNN1B, SCNN1G, SCRT1, SCRT2, SCT, SCUBE2, SDE2, SDSL, SEC14L4, SEC14L5, SEC16B, SELENOM, SEMA3D, SEMA3E, SEMA4A, SEMA6A, SENP7, SEPTIN12, SEPTIN3, SEPTIN7, SERBP1P4, SERPINE3, SESN2,
SESN3, SETBP1, SEZ6, SEZ6L, SEZ6L2, SFXN3, SGCE, SGCZ, SGK2, SGSM1, SGSM2, SH2B2, SH2D7, SH3BP2, SH3GL1P2, SHC2, SHD, SHISA3, SHISA7, SHISA8, SHISAL2B, SHMT2, SHROOM2, SI, SIAH1,
SIDT2, SIGLEC17P, SIGLEC22P, SIGLEC7, SIM2, SINHCAFP1, SINHCAFP2, SIPA1L2, SIRAL2, SKOR1, SKOR2, SLAIN1, SLC10A5, SLC13A2, SLC16A14, SLC16A8, SLC1A1, SLC25A27, SLC25A30, SLC25A36, SLC25A37, SLC26A4, SLC26A7, SLC27A3, SLC35F1,
SLC38A4, SLC44A4, SLC45A1, SLC46A2, SLC47A1, SLC47A1P1, SLC47A2, SLC4A10, SLC4A9, SLC52A3, SLC5A4, SLC5A5, SLC5A8, SLC60A1, SLC66A1LP, SLC68A1, SLC6A10P, SLC6A15, SLC6A17, SLC6A19, SLC6A3, SLC7A11, SLC7A5P2, SLC8A2, SLC9A1,
SLC9A3P2, SLCO1B1, SLCO2A1, SLCO5A1, SLCO6A1, SLIT1, SLITRK1, SLITRK3, SLITRK5, SLITRK6, SMAD1, SMAD9, SMARCC2, SMARCD3, SMARCE1P2, SMC1B, SMG6, SMIM10L2A, SMIM14, SMIM24, SMIM31, SMKR1, SMOC1, SMPD3, SMPD4P1,
SMPDL3A, SNAI1P1, SNAP25, SNAP91, SNAPC3, SNCB, SNED1, SNRPN, SNTG1, SNURF, SNX18P14, SNX18P23, SNX18P4, SNX18P5, SNX18P8, SNX18P9, SNX27, SNX31, SOWAHA, SOWAHB, SOX10, SOX21, SOX4, SOX5, SP4,
SP8, SPAG16, SPAG17, SPATA20, SPATA31C1, SPATA31C2, SPATA31D1, SPATA31E1, SPATA6, SPATC1, SPCS2P4, SPDEF, SPDYC, SPDYE18, SPDYE4, SPEF1, SPESP1, SPIC, SPINK1, SPINK5, SPINT1, SPINT2, SPMIP9, SPOCK2, SPRED1,
SPRN, SPTB, SPTBN4, SPTSSB, SPX, SRCIN1, SRD5A3, SREBF2, SRGAP2B, SRMS, SRP9P1, SRPK3, SRRM3, SRRM4, SSBP2, SSH3, SSPOP, SSTR1, SSTR5, SSU72L6, SSU72P6, SSX2, SSX2B, SSX3, SSX6P,
SSX9P, ST14, ST3GAL1, ST6GALNAC4P1, ST6GALNAC5, ST8SIA4, STAC, STBD1, STC1, STEAP2, STK32A, STMN3, STMN4, STRCP1, STX19, STX1A, STXBP5L, STYK1, SUDS3, SUDS3P1, SUMF2, SUSD2, SV2A, SVIP, SVOP,
SYCE1, SYCE3, SYN1, SYNE3, SYNE4, SYNGR3, SYNPO2, SYP, SYT17, SYT4, SYT5, SYT7, SYTL2, TACC2, TAF1L, TAF9BP1, TARDBPP2, TAX1BP1, TBC1D15, TBC1D24, TBX22, TBX3, TBX5, TC2N, TCAF1,
TCAF1P1, TCAF2, TCEA1P2, TCEA3, TCEAL2, TCEAL3, TCEAL5, TCEAL6, TCF15, TCHH, TCN2, TCP11L2, TDRD6, TDRD9, TDRP, TENM1, TEP1, TERF2IP, TES, TFCP2L1, TGFBR3L, THAP12P9, THBS3, THSD7A, TIRAP,
TJP3, TKTL1, TLDC2, TLE6, TLL1, TLX1, TLX2, TM6SF2, TMBIM6, TMC4, TMED4, TMED7-TICAM2, TMEFF2, TMEM106B, TMEM121B, TMEM125, TMEM132A, TMEM134, TMEM145, TMEM151A, TMEM168, TMEM178B, TMEM179, TMEM191B, TMEM198,
TMEM200B, TMEM205, TMEM229A, TMEM232, TMEM25, TMEM265, TMEM45B, TMEM54, TMEM61, TMEM63C, TMEM65, TMEM74B, TMPRSS11E, TMT1B, TMTC2, TNFRSF18, TNFRSF25, TNFSF4, TNK1, TNKS, TNN, TNNI3, TNNT1, TNRC18, TOPORSLP,
TOX, TOX3, TP53TG3D, TPBGL, TPCN1, TPPP, TPPP3, TPSG1, TPTE, TPTE2P5, TRAF5, TRAM1L1, TRARG1, TRBV26OR9-2, TREHP1, TREML1, TRGC1, TRGC2, TRIB3, TRIM35, TRIM36, TRIM49, TRIM49B, TRIM56, TRIM60P18,
TRIM9, TRPC3, TRPM2, TRPV4, TSHB, TSLIG3C, TSLP, TSPAN1, TSPAN8, TSPOAP1, TSTD1, TTBK2, TTC21A, TTC39A, TTC41P, TTC6, TTLL6, TTLL7, TTLL8, TUBA3E, TUBB7P, TUBB8, TUBB8B, TUBB8P7, TUBB8P8,
TUBBP5, TUBE1, TUBGCP6, TUFMP1, TUFT1, TUSC3, TWF1, TWIST1, TXLNB, TXNIP, TXNRD1, UBA52P8, UBBP4, UBC, UBE2H, UBE2R2, UBE3B, UBL5P2, UBN2, UCP1, UGDH, UGT2B10, UGT2B15, UGT2B24P, UGT2B25P,
UGT2B28, UGT2B4, UGT3A1, UGT8, UHMK1, ULK2, UNC119B, UNC13A, UNC13B, UNC5A, UNC5B, UNC79, UNC80, USH1C, USP24P1, USP30, USP32P3, USP42, USP54, VAMP4, VAV1, VCX3A, VCX3B, VEGFA, VENTXP5,
VEZT, VGF, VGLL4, VLDLR, VN1R110P, VN1R48P, VN1R71P, VN1R85P, VN1R93P, VN2R19P, VPS37D, VSIG10, VSTM2A, VSTM2L, VSX1, VWA2, VWA3A, VWA5B2, VWA7, VWC2L, VWFP1, WASF3, WDR13, WDR17, WDR41,
WDR54, WDR72, WEE2, WIF1, WNT1, WNT10B, WNT3A, WNT8B, WNT9A, WSB1, WSB2, XCL1, XDH, XKR6, XKR7, XPOT, XRCC6P1, YBX1P4, YBX1P5, YEATS2, ZBBX, ZBED3, ZBTB10, ZBTB16, ZBTB25,
ZBTB37, ZBTB41, ZBTB45P1, ZBTB45P2, ZBTB7B, ZC3H6, ZC3HAV1L, ZC4H2, ZDBF2, ZDHHC1, ZDHHC11, ZDHHC11B, ZDHHC17, ZDHHC23, ZDHHC8BP, ZFAND1, ZFHX3, ZFP28, ZFP3, ZG16B, ZKSCAN1, ZMAT1, ZNF135, ZNF141, ZNF160,
ZNF208, ZNF214, ZNF256, ZNF264, ZNF285, ZNF292, ZNF300P1, ZNF395, ZNF397, ZNF415, ZNF418, ZNF419, ZNF454, ZNF470, ZNF479, ZNF483, ZNF491, ZNF492, ZNF502, ZNF528, ZNF534, ZNF540, ZNF541, ZNF548, ZNF568,
ZNF592, ZNF595, ZNF610, ZNF615, ZNF654, ZNF658, ZNF658B, ZNF664, ZNF667, ZNF676, ZNF677, ZNF679, ZNF681, ZNF682, ZNF704, ZNF716, ZNF717, ZNF723, ZNF725P, ZNF726, ZNF727, ZNF728, ZNF729, ZNF733P, ZNF735,
ZNF736, ZNF737, ZNF772, ZNF783, ZNF789, ZNF793, ZNF812P, ZNF862, ZNF880, ZNF891, ZNF98, ZNRF2P1, ZP3RP, ZPLD1, ZSCAN10, ZSCAN2, ZSCAN23, ZSCAN30, ZSWIM8
